Organism: Homo sapiens
Source: DIANA-TarBase v9

Targets supported by PAR-CLIP (186):
FUCA2, MYC, DBNDD2, PER1, CNP, PRR12, ACTG1, HIST1H3B, TNRC6B, GOT2, SAFB2, HIPK2, YAP1, SRRT, INO80, LANCL1, EXOSC10, GOLGA3, TMEM259, CLDND1, LIMD1, CAMK2N2, FLNC, LOC112694756, KLHL36,
DDX52, PTTG1IP, NDRG1, HNRNPUL1, NACC2, YTHDC1, SYNM, WNK1, HNRNPM, SLC35A4, EIF4G2, TGFB2, OGG1, KMT2A, PSMD8, NHSL1, EIF4G1, MCL1, SLC36A1, RPS5, TCF20, SEC24C, PLCB3, NAV1, TPM4,
GATAD2B, ZNF793, SHANK2, MYLK, UPF1, HUWE1, CLPTM1, BCAR3, KRT7, NUP98, MAPK1, GNS, PIKFYVE, SYMPK, ESYT1, VEGFB, LETM1, PUM1, MYH9, SBNO2, MTF1, CMTM4, MBD6, AP1B1, TFRC,
FST, CNIH1, CRELD2, DYNC1H1, CHTOP, IER3, DHX34, DNAJB2, UBE2R2, GPRC5A, PHACTR4, MAGEF1, PLEKHH3, PPIF, ASPH, SCD, ZYX, WDR81, MELTF, THEM6, PIGO, RALBP1, HIF1AN, EMC10, DVL1,
APH1A, IP6K2, FAU, CHMP4B, PITPNM3, ZGPAT, CTNNAL1, LRATD2, ZMIZ1, ATN1, DHX37, VKORC1, AFDN, WBP2, RSF1, LARP4, VIRMA, PCNX1, NONO, MYBL2, CNOT1, FLNB, RACK1, CTNND1, E2F3,
SDC1, TOP1, TIMM50, PIGX, SON, NFIC, EHD2, KDELR2, MAL2, ARHGAP23, H2BC26, TTLL12, MEN1, SPCS1, FGFRL1, PPAN-P2RY11, PLEKHG4, CRIM1, GIT1, ATP6V1C1, VIM, ZNF318, QSER1, MYOF, ZDHHC9,
NFIX, TNFAIP3, NAPA, SKIC2, RPL7A, RUVBL2, GATAD2A, SHC1, GTPBP3, CEP170, SMARCC2, LRP1, RC3H2, UGGT1, ZFHX3, ACACA, PDE12, CHST3, ZNFX1, TNFRSF12A, RAB6D, YWHAE, SLC35E4, GPS1, B4GALNT1,
STIM2, TMED10, GDE1, SEMA4B, SRF, LOC128125822, FAM171A1, DGKG, ABCC3, HTT, PLEC

microRNA: hsa-miR-374c-3p
